PMC8713783-pnas.2113178118.sd02.xlsx-DN Genes L-L5 6
Homo sapiens, Enrichr library Rummagene signatures

Study: PMC8713783
Set type: gene sets mined from supplementary tables of open-access papers
Resource: https://rummagene.com/

Labelled down (29):
SLC45A1, CEP41, XPC, ZWILCH, NUP133, NLGN2, PRPF39, SSRP1, NACC1, PPP1R1B, POLR3A, RIMS3, SLC6A8, BCKDK, LZTR1, XRCC6, TMEM134, TM9SF4, LRRC4, ZFPM2, TSLIG3C, IRF2BPL, KLF16, ETFB, INTS1,
SMC3, MAP1A, ILF2, PPP2R5D
